Organism: Homo sapiens
Source: Comparative Toxicogenomics Database

Marker or mechanism genes (23):
- LEPR (leptin receptor): PMID 15093691, 22949526, 24384915, 25222487, 29988851
- FCGR3B (Fc gamma receptor IIIb): PMID 29035695
- LEP (leptin): PMID 9826672
- CD40 (CD40 molecule): PMID 29035695
- FANCC (FA complementation group C): PMID 22482891
- FANCA (FA complementation group A): PMID 22482891
- TNF (tumor necrosis factor): PMID 29035695
- CD68 (CD68 molecule): PMID 29035695
- MC4R (melanocortin 4 receptor): PMID 23251400
- ITGAM (integrin subunit alpha M): PMID 29035695
- GPX1 (glutathione peroxidase 1): PMID 15184668, 18560803
- TSC22D3 (TSC22 domain family member 3): PMID 22556341
- FBN1 (fibrillin 1): PMID 20836762
- NEIL1 (nei like DNA glycosylase 1): PMID 16446448
- CCL2 (C-C motif chemokine ligand 2): PMID 29035695
- INSR (insulin receptor): PMID 10949030, 18411068
- MRC1 (mannose receptor C-type 1): PMID 29035695
- IRS1 (insulin receptor substrate 1): PMID 19734900
- COL3A1 (collagen type III alpha 1 chain): PMID 20836762
- GLUD1 (glutamate dehydrogenase 1): PMID 9571255
- GCG (glucagon): PMID 3019152
- INS (insulin): PMID 2991050, 3511099, 36764371, 4019786, 6382002
- CD163 (CD163 molecule): PMID 29035695

Therapeutic target genes (3):
- HMOX1 (heme oxygenase 1): PMID 19171794
- NOS3 (nitric oxide synthase 3): PMID 19008412
- PTPN1 (protein tyrosine phosphatase non-receptor type 1): PMID 28899902

Disease: Hyperinsulinism
Identifier: MESH:D006946
